Transcription factor: TCF24 (transcription factor 24)
Species: Homo sapiens
Database: ChEA3 tissue library, prostate
Content: genes co-expressed with the factor in samples of this tissue

Co-expressed genes (300):
RP4-789D17.4, NR0B2, S100A12, CH17-472G23.1, VRTN, PADI4, TIPE2, DAOA, VWC2, RP3-477M7.5, THEM5, HORMAD1, S100A8, AIM2, S100A5, TTC24, SPACA7, CXXC1P1, FCER1A, RP11-272L13.4, KIF19, RP11-101O6.2, FCRL6, RP11-606M12.1, CD52,
AQP10, FGR, MNDA, S100A9, CD1C, FCGR1CP, PRDM9, PADI2, AL365181.1, CDNF, C2CD4D, CTSS, UTS2, ZDHHC18, CELF3, RP11-216N14.5, THEMIS2, RP11-430H12.2, S100A1, VHLL, RPL39P6, CFAP45, PTAFR, RP11-428G5.7, RP11-82K18.2,
CD53, MRPL53P1, TNFRSF1B, RP5-849H19.2, SDHDP6, CSF3R, GPR141, DBIL5P2, GNAT2, CDC42SE1, VSIG8, TSACC, RP11-475E11.2, CLCA3P, TNFSF11, RP11-569G9.7, RP11-759F5.1, S100A3, RXFP4, FCRL1, PNPLA1, RP11-558F24.2, CYCSP52, FAM180A, RP11-403I13.10,
RP4-717I23.2, CH17-270A2.2, RP11-430G17.1, FCGR1A, SMAP2, HSPE1P25, RP11-216N14.7, FABP2, TMOD4, MT2P1, KRT17P5, MIOX, GAPDHP32, CTD-2547L16.3, CD1B, RP11-363H12.1, RP5-1065J22.2, RPS3AP12, RP11-190A12.7, RAD1P2, NPM1P39, RPL26P9, RP11-272L13.2, AKR1B10P2, RP11-347J14.4,
RP11-413E1.2, LRRC71, RPS13P2, POU5F1P4, COX6CP13, KRT17P7, SLAMF8, INKA2, RP5-892F13.2, MINDY1, OR10J2P, FCRL3, MPTX1, RP11-666A1.7, HSPD1P6, RP5-908D6.1, HMGN1P5, CHIAP1, RP5-1118D24.2, CYCSP51, CD1A, RP4-604A21.1, NRBF2P3, RP11-404O13.4, C1orf162,
RP5-1053E7.3, ELMOD1, DPPA2, FOXI3, BLACE, PRAMEF1, MTX1LP, RP1-228H13.2, RPL7AP15, RP11-451O13.1, YTHDF2P1, RP4-620F22.3, SH2D2A, RP4-593M8.1, CD160, MAP2K4P1, S100A7A, ETV3L, ANXA9, CTC-539A10.7, LINGO4, RP11-235D19.2, NTRK1, TUBBP10, GDPD2,
ABC13-48559800H2.1, NADK, UBE2L5, PYHIN1, UBE2D3P3, AGO4, AC242988.1, WI2-1896O14.1, RP11-182I10.2, FNDC7, CD1D, FCGR1BP, TMCO2, RP1-21O18.3, S100A4, LLNLF-173C4.2, TRIM46, RP4-728D4.3, RP11-603J24.7, RP11-540D14.8, CIMAP2, MSTO2P, MROH7-TTC4, LCK, PADI6,
AC243756.1, LENEP, DNAJB7, LAPTM5, SYCP1, IGHVII-28-2, SH2D1B, XCR1, CTBP2P8, DNAAF6, RP11-274B21.12, TMEM221, H2BC20P, SNHG28, AL138479.3, FTH1P22, CIMIP5, PSMD8P1, KCNAB2, GBP5, LYSMD1, LRRC39, SEC63P1, XKR8, RP3-476K8.4,
DDX11L1, NAP1L4P1, APOC1P1, C2orf80, DPYD, SKOR2, RPS6KA1, ST8SIA6, LGALS14, KRT8P45, C1orf56, HSD3BP4, PIK3CD, DCST1, RPL5P4, GARIN2, UBQLN4P1, RPL12P14, RP11-175P13.3, RP11-458I7.1, RP11-99A14.1, XXBAC-BPG111L9.8, RPS26P15, IL6R, ANKRD55,
DENND4B, RIT1, PDZK1IP1, SEMA6C, CD5L, CTD-2021A8.3, TENT5C, FHL3, RP11-231P20.5, CD2, RP11-680E19.1, PLEKHO1, STK40, RP11-175B9.3, HMGN2P17, PRDM14, PTPN22, RP11-492D6.3, CA14, PGA3, OTUD6A, LLNLF-173C4.1, SLC2A3P2, RP11-346I3.2, RP11-4K3__A.3,
IRGM, TBX19, SLC2A14, RP11-182I10.1, ANK1, CDA, AMPD2, CYP21A1P, RPEP3, AL365202.1, RP11-334A14.2, HCN3, RUNX3, AL360294.1, TCL1A, TMPRSS12, BST1, RP11-597G23.1, TSEN15P2, FCRL2, PANO1, RP11-201O14.1, SLC22A15, OR7A5, AC241377.1,
HMGB3P9, ODCP, CAGE1, PRR27, TSPAN2, RP11-763B22.3, RP5-859M6.1, CD58, FBXO6, MT1XP1, RP11-462B18.1, CRTC2, FABP3, AMPD1, CH17-385C13.2, PBXIP1, CYP7A1, AC009977.1, TDRD10, ARHGEF2, SLIRP-OT1, BNIPL, TPRXL, TMPRSS11B, YY1AP1
